Set: GOBP_NEGATIVE_REGULATION_OF_MEMBRANE_DEPOLARIZATION
Species: Homo sapiens
Database: MSigDB 2026.2.Hs, GO biological process
Description: negative regulation of membrane depolarization
Exact source: GO:1904180

Members (8):
CAV3, FZD9, BCL2, ALB, IFI6, SRC, BOK, GOT1
